Organism: Mus musculus
Source: miEAA, NPInter mature

microRNAs (1):
- mmu-miR-6240

microRNA set: D430040D24Rik
